Organism: Homo sapiens
Source: ChEA3 tissue library, skin
Content: genes co-expressed with the factor in samples of this tissue

Co-expressed genes (300):
ACTL6B, PIP5K1B, LY6H, SHISA7, GSX1, DNTT, EFCC1, PAX7, ADGRF5P2, ST8SIA2, RP11-666A1.4, ADGRA1, GFRA2, KCNC1, FOXN4, KLHDC8A, AC243790.1, MTND6P20, RP11-91K8.4, DYTN, CELF3, IL25, HTR3C, USP17L18, OR2V1,
OPN4, TRBV24OR9-2, REXO1L6P, CHRNA4, ZNF847P, BFSP2, RP3-369A17.2, SRMP1, TBC1D3P2, CT476828.21, CT476828.5, OR7E96P, RNASEH1P1, HNRNPA1P9, RP11-134E15.1, DUX4L52, AC079355.1, KCNK10, PABPN1L, DMP1, MTCYBP20, CNTFR, OPALIN, TSPY8, AC026369.1,
MMP20, FOXO3B, SPATA31E3P, RP11-272P10.3, ISM2, FAM90A24, SBK3, CBLN2, TUBA5P, PGA4, CICP8, OR4A13P, CICP24, RP11-8L8.1, SHC2, MARK2P14, CCDC87, RTP1, RP11-399L7.3, RP11-203M5.6, KLF2P3, AC016696.1, TNP2, AMHR2, TSPY1,
SPAG11A, MTCO1P30, RP11-632K21.6, RP5-1014O16.1, COX6B1P2, RP5-1014O16.9, RP4-630C24.1, TSPY13P, UBQLN1P1, RP11-627K11.5, CTD-2358C21.2, PROP1, CTA-369K23.1, IGHV1OR16-1, AC005626.3, RP11-81A1.8, IGHD3-16, RP11-88L20.1, CLUHP1, FOXI2, WFDC9, RBMY2XP, RP11-775E10.1, C7orf33, MTCO1P52,
RP11-232A1.2, RP11-1379J22.7, RP11-597A11.3, GPR139, USP17L11, OR8I1P, ENPP7P9, ARHGAP23P1, RP11-529A4.12, RPS12P10, OPN1LW, RP11-131M6.3, ARAFP1, PTBP1P, RP1-13D10.2, TRPC6P1, CTC-369M3.1, RP11-598O8.1, RP11-688D15.2, FKBP4P8, HBBP1, VENTXP7, AP005242.1, SLC25A20P1, RP11-393N21.1,
FGF21, SAGE4P, REG1A, OR1P1, FEM1AP4, MEP1AP4, REG3A, OR5G1P, MTCO2P32, AC079325.6, RP11-386M24.5, CELA1, CAPNS1P1, ASB10, IRF5P1, LCNL1, RP5-1025A1.2, TSPY11P, RP11-294C11.7, OR2A12, RP11-747H12.1, RPS29P26, GRPEL2P3, OR10D5P, SIGLECL1,
ITIH1, PABPC1P8, IL31, OR5J1P, PGBD4P1, RP11-274J2.1, RP1-202I21.3, TBATA, MRPS16P2, OR2T7, SIGLEC28P, RPL6P5, MMP26, AP000889.1, CEACAM20, RP11-432M8.5, GLDCP1, CTC-422A18.1, RP11-548K12.5, BPIFB4, WASF1P1, AC017028.1, ATP5F1AP4, AC026150.6, MROH5,
OR2M5, USP17L10, GP9, CD177P1, TEX14BP, CICP17, NANOS2, RP11-438O11.1, OR13A1, OR5B2, AF146191.8, IGHVIV-44-1, LL22NC03-23C6.15, CH507-9B2.2, RP11-632K20.6, CLUHP5, CACNG3, MTND4P2, TRPC7, CRIPTOP5, RP11-14I2.2, SLC29A4P2, LL22NC03-84E4.13, OR8D4, RP11-146P2.1,
AC136616.3, OR8K2P, OR10C1, RP11-361M10.3, RP11-12A20.8, NXPE2P1, ABHD17AP8, KRT18P16, SALL1P1, CDC14C, PHB1P20, IMMP1LP3, IGKV2-23, RP3-406A7.1, PRR23D1, NBPF21P, RP11-670N15.2, RP11-419N10.5, MOXD2P, YBX1P5, TKTL2, NDUFA3P6, PRR23D2, SIX6, RP11-147B8.4,
CH507-254M2.6, MC3R, DUX4L16, OR5T2, RP11-432M8.21, GPR152, CTRB1, OR2L9P, IGHV3-76, Z95704.3, AC018865.5, MUC2, RPH3A, AC006335.6, ANHX, CEACAMP5, VN1R32P, ATP6V1G1P2, RP11-504E21.1, CTB-60E11.11, RP11-310K10.1, SPANXN1, SSX7, CDK2AP2P2, RP11-432M8.4,
RP11-321E2.6, RP11-665E10.1, RP1-298M8.1, NPAP1P7, HNRNPA3P5, HEATR9, RP11-812E19.12, RP11-960H2.1, RP11-478C6.1, CTD-2267D19.7, RBMY1A1, CACNG2, CTC-260E6.7, EVX1, GOLGA8Q, IGKV1D-37, TTTY25P, TLR9, KRT125P, CDY2B, OR6Y1, SLC15A5, RP11-1315F8.2, CTD-2557P19.4, MROH2A,
PPP1R10P1, IGKV2D-14, ZNRF2P2, FLRT1, GABRB2, OR56A4, NEFM, TRBV15, DUX4L45, OR7E93P, ARF1P1, NBEAP1, NCAN, RP11-1236K1.8, RP11-548K12.2, LINGO4, CIB3, RP11-40B20.1, ACTN3, TSPY12P, OR2AE1, CDY7P, OR52Y1P, RP11-45H22.1, NXPH3

Transcription factor: ASCL1 (achaete-scute family bHLH transcription factor 1)
